glucose catabolic process
Macaca mulatta, Gene Ontology annotations

The chemical reactions and pathways resulting in the breakdown of glucose, the aldohexose gluco-hexose.

Identifier: GO:0006007
Synonyms: glucose breakdown; glucose catabolism; glucose degradation
Parent terms: is a glucose metabolic process; is a hexose catabolic process
Child terms with annotated genes: canonical glycolysis (8)
Aspect: biological process
Evidence codes: IEA electronic annotation

Genes annotated directly (2):
- GCK (glucokinase): involved in, IEA
- LRP5 (LDL receptor related protein 5): involved in, IEA

Further genes annotated to more specific terms (8):
- ALDOA (aldolase, fructose-bisphosphate A)
- ENO3 (enolase 3)
- GAPDH (glyceraldehyde-3-phosphate dehydrogenase)
- HK1 (hexokinase 1)
- HK2 (hexokinase 2)
- PFKM (phosphofructokinase, muscle)
- PGAM2 (phosphoglycerate mutase 2)
- TPI1 (triosephosphate isomerase 1)
